Grip1 (glutamate receptor interacting protein 1)
Mus musculus, TransmiR v3, ChIP-seq

Level 1: binding at a predicted promoter (4):
mmu-mir-6236, mmu-mir-6376, mmu-mir-6963, mmu-mir-6972

Level 2: binding at a promoter supported by high-throughput data (3):
mmu-mir-186, mmu-mir-1960, mmu-mir-33
